Set: Poikiloderma Of Kindler
Species: Homo sapiens
Database: Harmonizome dataset DisGeNET Gene-Disease Associations
Link: https://www.disgenet.org/browser/0/1/0/C0406557
Set type: disease
Association: gene-disease associations curated from genetic association studies
Measurement: genetic association by data aggregation from genome-wide association and other genetic association studies

Genes (20):
ACTB BMI1 CDK1 CDK2 CDKN2A CKAP4 COL7A1 COMMD3-BMI1 FBLIM1 FERMT1 FERMT2 FERMT3 KRT5 MAPK8 PLEK PXN RPE65 TP63 UVRAG XPC
